Organism: Arabidopsis thaliana
Source: Gene Ontology annotations
Aspect: molecular function
Evidence codes: IEA electronic annotation

Genes annotated directly: enables, IEA (7):
HXK1, HXK2, ATHXK4, AT1G47845, HKL3, HKL1, HXK3

GO term: D-glucose binding
Binding to D-enantiomers of glucose.
Identifier: GO:0005536
Parent terms: is a monosaccharide binding
